# Duodenum (part 4 of 6)

Organism: Homo sapiens
Source: Enrichr library Jensen TISSUES
Set type: genes or proteins expressed in a tissue or cell type
Resource: http://tissues.jensenlab.org/

Genes, continued:
PIP4K2C, PRPF3, FANCC, ATP12A, MTFR1L, SYNGR3, DNMBP, POLE, GBP4, SLC35F4, HRAS, FAAP24, MED10, ACLY, TSPYL6, ZFP69B, LINC01599, GSK3B, ATP5MC2, KRT24, PYCARD, IFI44, NEDD8, GLIS2, LARP1B,
LDB1, C1GALT1C1, VSTM2L, RUNDC3A, PGGHG, ENOX1, WDR19, SDHA, SDC4, CRYBG1, ANO10, CACNA1A, ZPR1, INTS10, VAMP7, FRMD6, INCA1, RPL9, SAYSD1, MYT1L, ZDHHC7, TSC22D1, CCND2, CORO7-PAM16, UQCC5,
EIF3J, GALNT3, COX4I1, FOCAD, EIF4H, TBK1, SERPIND1, RPS6KB1, ETHE1, ZNF212, FNDC3A, SRP72, CLNK, TMEM86A, APOE, NHERF1, PHF20, TMPRSS15, MARCHF4, ISYNA1, PENK, POLDIP3, H6PD, PELI3, ZNF277,
ZBTB21, DGCR6, TAF7L, ZNF124, INSC, TBC1D5, IBA57, CEP70, GPR143, TRAF3IP2, ELK3, SIRT6, HBEGF, KIAA0586, TPPP3, SEC62, CPN2, ASB7, GSTO1, RIOX2, ACKR1, DNAL1, CBFA2T2, CTDSP1, NLGN2,
VCPKMT, SSC5D, ACTR6, SPC24, APOBEC4, ADGRE3, GNAI3, SLC9B1, CHRNA3, ATF7IP, OCIAD1, KLF4, MAP4K3, C22orf42, CCDC150, PREPL, LIAS, TTC5, HSD17B7, NUDT15, PRR15, VHL, CHFR, ENKD1, PARVA,
SCAF11, TXNDC17, DCTN3, SLC34A2, FMO4, TSHZ1, KLHDC8B, TAF6L, GNB3, AP1S2, ZNF518B, DDX23, SPG11, APOC3, MAP3K8, SCAND3, TOMM40L, DEUP1, COQ5, KANSL1, FBXL9P, OR51M1, CXorf58, FRG2C, RANBP9,
TBC1D22B, MAB21L2, TNFRSF4, ARF5, STUB1, FEN1, CCDC137, CCDC25, C2CD2, ROBO3, FCHSD2, LUC7L3, ABCD1, CD180, LTO1, NUDCD3, PFKL, TMEM33, REG1A, MED17, ANKRD50, ZNF44, SEMA3C, IPPK, LINC02898,
CTNNBL1, SLC23A2, MUC17, ENTPD5, FAXC, CDK15, GANC, DENND2C, CCDC157, PXMP2, GNPDA1, RAMP2, GBP5, MASP2, STAR, ITGA2B, TMPRSS11B, DNMT3A, PEX5, GHDC, RBMS2, TK2, SSX2IP, PHF7, PLCXD2,
CACHD1, ECPAS, MMAB, RNF166, SPRYD3, URM1, THBD, VGF, SLC5A12, ZNF566, CALHM2, XPC, A6NFM0, ITGA7, FRG1, PRR22, TBC1D3C, NUP43, MTMR9, LIPJ, HAS3, ST7, INCENP, GZMH, BRI3,
NCK1, EIF2S2, DUSP1, IDE, MEN1, TRAIP, TBX4, MATCAP1, CHD8, UBN2, KNG1, SHISAL1, WNK1, LRRC7, ATRNL1, CCDC18, SWSAP1, PRF1, SMARCB1, CCDC154, SNN, TIPIN, SESN1, TGS1, SPCS3,
STXBP6, ST8SIA2, BBS4, CD3G, SELENOH, BAX, PAQR3, UBE2E2, MED16, C5orf15, MAGIX, OTUB1, LVRN, FPR1, GRK4, MT-ATP8, FHL5, PPP1R14C, TEKT5, CDC40, NOL4, TYMS, DGKQ, TMUB1, CEACAM16,
FTSJ3, CHL1, GATAD1, NYAP1, ZNF346, DERA, RPL28, ACKR4, FOXD4L5, SPATA31E1, SALL4, RASL12, PDYN, CHAT, AQP7, TFAP2B, RPL22L1, CKMT1B, ZNF777, RAB11B, EPM2AIP1, PANX1, SLC46A1, STMN4, RAB15,
EPB41L2, SUMF2, FASTK, HRH2, DCAF12, SPINK8, PDE5A, TPM1, CCL25, RIPK4, DFFA, NSUN2, ROGDI, USO1, LHFPL4, FRS3, WDR46, FSTL3, PSMB5, FAM174C, MDH1, TTC9C, CDCA7, PPP1R26, PGBD2,
RPA1, S100A9, QRICH1, POLR2I, ZFP36L1, LELP1, THAP1, CLEC18A, SLC16A3, TINF2, CDC5L, SLC25A10, ATOH8, PDZD4, LMNTD2, PPARGC1A, RADIL, MEIS2, CCDC82, AFDN, PRNP, FKBP6, PABIR2, KCNK5, CDK6,
SERPINE1, CDK13, FBXO6, NDUFB6, OAT, TAGAP, APBB1IP, GAGE2D, SSBP4, NYAP2, CLDN6, ARHGAP1, GATA5, CDH12, UGT2B7, RARG, ID4, BUD13, FNBP4, UBE2A, CHEK1, KNTC1, ASB1, FAM162A, ANKRD9,
SMIM7, LRPPRC, ZFY, PMM1, RUNX2, CA8, B3GNT6, EMSY, CD40, DGKH, PCF11, SUOX, NAA16, BCDIN3D, TM4SF18, PIP4P2, TRIM45, GARIN6, RHOD, SCT, HBG2, SNAP29, RNF20, CTIF, PPP3CB,
CAND1, RUFY1, RPSA2, AARD, IFNAR1, SYT13, RELN, NSMF, SLC25A19, BCL2L13, CXCL11, CDV3, TAPT1, CARD11, CMTM7, RAB3IP, ANKRD27, WNT4, UBASH3A, ATR, HDAC11, METTL4, MPPE1, RBM4B, CXCR5,
SNX33, WDR91, CD79A, XKRX, GLT8D1, ZNF394, TNFAIP3, PIK3IP1, FKBP1B, RBM3, FOXRED1, GPR78, FCGR2A, CNOT2, ZYG11B, RANGAP1, RSRC1, DOP1B, DNAH5, DENND1C, KIF3C, HACD1, SPOP, SLC10A2, FBXL16,
MECP2, SLC2A8, MSMP, SLC37A1, COPS3, ZFP42, AIMP2, WAPL, PRDM2, RTCB, SLC9A3, PPP2R1B, LONP2, OTUD6A, FGF5, AP3S1, SSX1, KIRREL3, PLA2G10, FAM114A2, PHAX, MRPL19, ZNF114, NOL11, RASSF5,
SLC20A1, BBS10, ZNF396, U2AF1L4, FYN, YIPF2, ARHGDIG, KRCC1, CHRNB3, MSANTD1, ZCCHC17, EFNB1, EPS8L3, MRPS34, C11ORF48, TESK1, SCAMP3, ZFYVE27, DPYSL4, KLHL30, HAT1, MAD2L2, KDM4A, VMA21, ATG4A,
DPEP2, TMF1, ZNF792, MIDEAS, GDF5, CHMP4B, USP9X, DTD1, PGPEP1, ABCC5, RPAIN, ZBTB24, TBL2, RNF130, POLR3C, CXorf65, SSBP3, UPB1, RNF175, GADD45GIP1, SRBD1, GFM2, RORC, ACOD1, TUT4,
MYO1D, PKD2, CCN1, DIP2C, NOS3, KIAA0513, HDGF, GALNTL5, PSENEN, CCNY, ITGB1, BAG2, PLEKHA1, KLRG1, AASDHPPT, SASH1, MAEA, CACNA1B, QTGAL, TNFRSF10D, ZCCHC4, UBR3, PITPNM1, LTN1, C16orf46,
SMARCD3, IST1, NOSTRIN, MAMDC4, OPTN, SMPD3, REEP4, CUL5, GLB1L2, NTRK3, RANBP3, BRD7, TMEM253, WARS2, DYNC1LI1, EXOSC7, TRIM64C, LEP, EMC1, CES1, LINC02692, ICAM5, ADAM7, NIT1, RNF41,
ZFYVE19, METAP1D, SLC4A9, SOCS5, ZNF529, CCDC89, MRPS25, WBP1L, LOC100996643, ACSF3, PPARA, SLCO4C1, KLHL4, TC2N, ABHD5, SLC17A5, CYP51A1, COCH, IL15RA, ZNF587, KIF1C, HADH, HIRIP3, CATSPERB, SCTR,
NEIL2, SNX9, RDM1, RNFT2, PLK2, LOXL3, KCTD19, MAPK6, MPHOSPH6, XBP1, GLA, RANBP10, SEH1L, CNPPD1, SPTLC3, GREB1L, CHST5, RLIG1, E9PJI5, LINC01620, LUZP1, TMED6, RARS1, EFHD1, KLHL38,
FHIP2A, GPR155, PCSK4, RGS13, COLCA1, CYP26B1, APOO, MAPKAPK3, SLF2, C6orf118, DRC12, MYOM2, TGDS, ZNF501, ATP2B3, ITPRIPL1, DNASE1L1, TFCP2, CDKN1C, BRD3, MED6, KANSL2, GRN, KIAA0930, LEMD2,
TLR3, HSP90AA1, UBP1, RFTN2, SLC4A11, PHACTR3, ABCA1, NKAIN4, TPMT, ZBTB49, ZNF696, SMIM19, SGK2, NUCLEOLIN, GNS, CNTN1, PLA2G7, NFKBIZ, SYT1, TMEM71, CYP4F11, CHIT1, LRTM1, FKBP11, ZNF441,
GRM1, RELA, DPM2, LHX1, NMU, ZNF750, SNX4, ARL10, LY6E, ITPKB, DRAM1, RRP7A, ROPN1, SEC16A, PAM, TNNC2, SCYL1, WRAP73, VPS39, RPL7L1, ABCG8, LRRC8B, MAGEF1, BRD4, PLEKHH3,
BNIP3L, ANKRD49, RNF215, LRRC36, TMEM186, SNCAIP, LOC100506302, CHTF8, CC2D1A, MS4A10, CD4, HAND1, PHYH, EGR4, UROD, RETREG2, PPA2, GRAMD1A, NLGN3, COMMD4, KRTAP2-2, TMEM132E-DT, TBATA, XRCC1, STON1,
STX1A, AL354898, ACRV1, TLE2, DENND3, DDX51, OXSR1, ZDHHC11B, CLOCK, CSKMT, AOC2, AKAP10, KRT222, CREB3L1, FEM1C, SHMT1, MXD4, GABRD, DOCK3, TRIML2, SUMO1, INPP5D, ANAPC4, SLC17A6, PRADC1,
ELOVL7, PIGP, BEX4, PCSK7, GPR157, ASB3, COG1, SERTAD2, HSPB2, ATP6V1G1, KCNJ15, PRAF2, ERLIN1, CBX6, ZNF446, CAMLG, PRIM1, RMDN3, C9orf40, PRPF38B, RGS7, STAG3, SHCBP1, MYCT1, DCUN1D2,
FAHD2A, KIF12, CSF2RB, NOP14, LIX1L, ACOT2, MAP6D1, UNC13A, RGS11, CCDC148, ADAMTS5, MCUB, SMIM20, ARL4C, SPIDR, CSMD3, EEPD1, FOXD4, ABAT, EIF2A, TCL1B, SYCN, C2CD4B, TCIM, CEP20,
OR2D3, CPS1, ODF2, UNC93B1, TSPO, PPARGC1B, SNRPA, TADA2B, NMRK1, IL6, VPS35L, C9orf153, ATP6V0A2, RNF214, SLC25A41, NANP, MTERF3, TMEM61, HCN3, GPBAR1, CCL18, MTFR2, C5AR2, AP1M1, XIAP,
URAD, POTEH, UHMK1, SCGB2A2, PROZ, ICA1L, TMEM87A, ATMIN, SNAPC4, BBS7, TSLIG2, RSL24D1, RAB3IL1, HID1, ZNF500, IL36R, MCCC2, SLC22A24, MEPCE, ZNF454, OGA, MYBL2, RBM27, PFN3, GINS3,
LANCL2, GRAPL, EEA1, LSM11, PMEL, WWC2, CASS4, RASAL3, TSHZ2, DNAAF11, CPA3, NSL1, P4HA1, TOMM40, RAB33A, RAP1A, TEX10, CCDC85A, NID2, RAMP3, NT5E, ABLIM1, DCAF7, VAC14, IHH,
YWHAH, ADA2, ELMOD1, LSM14B, EIF2S1, NASP, FERRY3, ZNF138, PSPH, SF3A3, ADCY7, ECRG4, AMIGO1, JADE2, SCNM1, STAMBP, EDNRA, KIF11, PTPRT, BUB1B, GABRB2, UBA6, IQCH, SPRY4, PREB,
CEP97, RAD51AP2, SERP2, PATZ1, ITM2C, A4GALT, DESI2, KRT37, LRRC23, EIF2AK4, HMGB1, CLDN5, LGALS12, ITGAV, NMD3, CLEC2B, NTF4, NCKAP5L, STK35, PI3, TPD52L3, GATA2, IL27, TANK, UNC119,
SPRED2, CPB2, POLK, POLR1D, CPA4, LRIG2, HOXA4, DECR2, MAP1LC3B2, CCDC3, KIAA1143, UPK3B, EMC4, HIKESHI, YRDC, TRAPPC1, KDM2A, LRRIQ1, DUS4L, UBE2C, MAFF, PADI2, COX5A, SLC25A34, NUSAP1,
SCARF2, RNF217, BLOC1S6, SUMO2, CBR4, ZNF354A, NLRP11, ASH1L, FGF21, FRMD7, USP33, CYTH4, ANKRD44, MYL12B, B1AKH7, RMC1, HSD17B10, IL12RB2, HBA1, GMDS, SH2B2, CHAD, H2BC13, TWNK, LAT,
MKI67, VEGFD, FLOT2, FBXO34, BMP2K, EED, HINT2, EGR2, ZNRF1, PCDHB11, ARL6, WDR11, RAET1E, PRPF39, C3orf70, PTGS1, TMEM98, NIF3L1, TTC1, AZIN1, SNX7, RRM2, CLTA, TRIM36, IMMT,
HEBP2, C2orf66, PDGFC, MATR3, MS4A4E, CD38, SEPTIN6, FGL1, RXRA, BORCS5, ARHGEF38, TMEM39B, NBEAL2, KLHL7, SPHK1, GALM, UTP14C, ZNF439, TNNI3, CMIP, NOTCH3, KCNAB3, CD28, EPX, COL25A1,
CASP1, UTS2B, H2AC17, FOXO3, PRKAR2B, MCM3AP, HCFC1, PGAP3, PRSS48, BEST3, LIPF, FRK, HSPG2, PINK1, CTSV, FBH1, ZNHIT2, ZNF599, NUDT18, CCDC57, CWC25, PLPPR4, CDK18, SYNCRIP, PLAA,
GALNT13, C8orf48, OR5T1, SIL1, IPO9, GABRA3, CITED2, SBNO1, ADAMTS15, COX15, ZSCAN5C, KGD4, IL32, HES1, TNFRSF10A, VCX2, PMCH, RUNX1, RYBP, ZBTB38, RUBCN, ZNF467, NAA20, NKX3-2, ZDHHC1,
RPH3AL, SENP3, BIVM, TOB2, NUS1, ANKRD37, VCPIP1, PDXP, TUSC1, C10orf71, OLFM2, NUDCD1, RPS15, CDKAL1, POTEJ, RESF1, UTP4, CRYBG2, ZNF221, PHF11, NCOA2, KDM3A, SLC25A3, CCDC172, RASL11B,
SIKE1, IL5, CCDC87, BCKDHB, RASSF1, H2AC1, CTTNBP2, RNF14, LRRN4, TFB2M, CFAP68, CALD1, IDNK, PRR5-ARHGAP8, ECI2, MAP6, OSCP1, CSNK2A1, RNF11, DCAF13, C1QL2, ARPP21, CRMP1, HPS3, SERPING1,
RAB3B, SCN3A, TIMM22, TNRC6C, JAG2, SPINK4, POMT2, KCNIP4, MATK, KRTAP23-1, PLD5, JAM3, GABARAP, HEBP1, FXN, ZNF273, ZNF660, ADPGK, RABL6, BARHL2, SETD1A, EVI2B, UBA7, RALB, ESRRA,
C19orf53, TMEM45B, GDF15, SP110, IFNA5, GLIPR2, SERPINA7, LPAR3, FAM135A, ANK3, LCOR, F13B, INO80D, RPS6KC1, SIRAL2, TTC23, SPDEF, SLC6A5, LRFN3, NFS1, SEPTIN12, TMEM41B, SELENOM, EPHX4, HTR1F,
HR, SIAH2, NDRG4, SLC25A53, PHF13, BIN2, DERL3, CIB3, ABI3, PICALM, ZNF202, FAN1, CDK4, ETV1, GSG1, DCAF6, CIDEB, RBM28, IL20RB, Q6ZUH9, SELENON, CHODL, ZFP64, DCDC2C, CRB3,
CRYGN, ZNF674, C16orf96, TROAP, PTS, MYD88, KRT71, RAD9A, RIC8A, CLEC18B, NOTCH2, ITPRID2, TSPAN8, EFCAB13, BSND, NSA2, SYT7, RICTOR, TMEM50B, PARPBP, ACOT1, ZBTB1, DOCK5, VPS16, COL8A2,
EME1, RCHY1, SHISA6, SLC12A9, ZEB2, KRTCAP3, MPDZ, SLC35F2, MPC2, VAMP2, KLK5, DCLRE1B, ABCA6, ZNF569, AGPAT4, FOXJ3, PELI1, CLEC1A, INTS1, PGBD3, DHX37, BLMH, ZNF821, GALNT1, RETN,
BAG5, ZNF57, CDC37L1, BTBD16, SSR3, AGAP4, WWP2, EFCAB8, CDK2AP2, KAT2A, PEX12, ENDOV, PARP1, NHP2, UCP2, NDUFB2, NR0B2, ITPRID1, TRMT2B, PKIB, XPOT, ATP11C, ENTPD4, CAMK1, WNT9A,
TMEM141, TRIM29, CHST2, PPP1R13L, POTEB, TBC1D8B, SSR1, TBC1D2B, BBOF1, TLR1, ATF2, RPL30, HMGXB4, WDR59, CASC3, MAK16, TPD52, ELAVL1, GZMA, PLSCR1, SLCO5A1, CAV3, TCEA3, RCOR3, ZNF436,
GPATCH8, PIK3CG, SIGLEC10, ZXDB, ARMCX4, PHLDB3, DLGAP1, ACMSD, STPG1, KRT83, ETFA, REST, ABR, MAPK8, IL23A, PTCD3, EBI3, FCN3, RRN3, SF3B4, RNF13, STAU1, APIP, OVOL1, FAM3C,
GRIK2, MFAP2, TCEA2, HEMK1, ACOT4, ANGPTL1, TCTN2, RRAD, PALB2, FAM30A, DSCAML1, NAMPT, HPSE2, MRPL11, GGNBP1, C16orf78, ACTR5, JPH1, SFTPC, ACOX3, LOXHD1, EPHA6, BNC2, PDIK1L, AFTPH,
USP2, BMERB1, PHC3, ZNF101, RERGL, CAB39, RUMY2, OLA1, PTRHD1, ITGA5, ACSM3, REXO1, HELLS, XRCC5, PLD4, DNAJA1, PCYT2, NDUFAF6, CPSF4L, ACKR3, PPTC7, TRIM50, PPIP5K2, ZNF16, ERGIC1,
ACOT13, GALNT2, PABPC5, GNG13, EDC4, TMEM8B, NRDC, TMEM108, NOG, PTMS, DCC, LRIT2, DTNBP1, ARF6, GABRB1, HNRNPUL2, SLC25A22, SPAG16, CIITA, FAM149B1, PLEKHJ1, OSBPL3, GAD2, VKORC1L1, ABCA3,
TMOD2, ZNF174, GTF3C6, LEMD3, VPS13A, ADAMTS1, THNSL1, P2RY13, GALK1, LYNX1, TXNL4A, TM4SF1, METTL9, TMEM154, BMP7, IFT27, CRYZL1, SPIRE1, GFRAL, PCNA, DRC3, FRMPD1, NXPH1, RAP2A, CCDC8,
PHTF2, ANO5, ORAI3, PXDNL, SCP2, HRH1, CBX2, ADCY9, P2RY10, TRIM22, CLEC4A, RNF34, ADH4, MAP2K7, ACO2, ANTXR2, ZNF561, ZNF699, RSRP1, DHRS12, MARCHF3, COMT, BEAN1, GRB10, SLC39A5,
IKBIP, CRH, ORAI2, GTPBP1, CENPA, ELF3, DNAAF2, ISCU, TANC2, RPL4, MAP3K6, PAK1IP1, FNDC11, HNRNPH1, SLC6A14, MTRF1L, RABL2A, SAMD8, SPMAP1, KCND3, KASH5, HMGN3, SOCS2, ATP2C1, XPR1,
SSMEM1, RAB9B, SLC38A2, HSP90B1, CRELD2, ZNF211, FBN3, NUDT12, PPID, RFX7, KRT6B, MAP3K15, CHSY1, MARK4, TCTN1, GATA1, CEP43, PLSCR3, PON3, POLR1C, RREB1, CDK2AP1, LRRC3B, FLVCR1, RAPSN,
OR2V1, SPAST, MMRN1, DBX2, ZNF429, UTP6, SMIM5, LARGE1, BEST2, WRAP53, THY1, WDR7, PTP4A1, HPCAL1, PARP4, RPL26L1, FBXO38, RPL10, HIVEP1, DAZ4, VPS36, TDRP, C14orf180, ANKRD13B, TMEM150A,
RMND1, POLR2A, PLPPR3, STRBP, TBX21, MDGA2, ICOSLG, CPEB4, TREM2, CEP131, AKR1B10, HPS6, CAMSAP3, EPC2, ATP5MG, ZNF334, ACSS3, MTCH2, ZDHHC20, PCDHB10, C1QC, UGT2B4, IBTK, NAP1L4, MAP7,
LOC100131514, FNIP2, DNAJC28, NRN1, ARF4, L3MBTL4, NCAPG, THBS2, FANCD2, TMEM52B, PIGL, CPM, HMGN2, CSPP1, PGCKA1, ZFHX3, TUBB2A, SLC10A1, HNRNPF, NUP153, ZNF200, PCIF1, FBXL12, DEFB125, SPHK2,
MCTP1, ZNF517, ALDH7A1, HOXA9, PLAAT5, NHSL3, C1orf87, STIM2, GTSF1, DISP1, MGLL, SERPINA4, BIRC6, TAS2R42, SEC24D, LOC100288332, TECPR2, NLRP1, PSTPIP1, TIMP4, PAN2, XIRP2, CCDC61, CDK12, KLHL6,
ARPC2, GEMIN5, LENEP, UBE2N, NF1, PLEKHA7, PDE1C, CDC42SE2, ZNF250, SERPINB5, EFHC2, KICS2, ZC3H12A, GDF6, CDK10, BTF3, TRIM49C, TREX1, RFC3, TGFB1, ALOX5AP, KRT80, DENND5A, INPP5B, HMGA1,
KMT2A, KCNH7, ITGA8, PCGF2, ENO3, WDR64, MATN2, SPIN2B, DEPDC1, MTFR1, CCL24, B3GNT9, NAF1, ENOSF1, ALG8, PIM3, C11orf68, DIS3L2, IFFO1, CREBRF, TNFRSF6B, SLC45A4, ZNF134, DPM1, SELENOS,
COPB2, SDK1, USP32, PPARG, VWA5A, E2F4, IGF2R, SERTM1, COQ7, LGALS2, CCDC43, FMNL1, MRPL32, MS4A18, NUTF2, SPPL2A, ZNF385D, STXBP2, VDAC2, APOL4, SOCS1, IGDCC3, C1R, SELENOF, ZDHHC3,
MT1M, SLC41A3, TAF10, TSPAN33, ZNF608, NUP205, ARHGAP42, TBC1D25, EXOC1, OR52D1, LPA, E7EN36, SOX9, CIMIP6, LINC02089, KRT23, HSDL2-AS1, ZNF616, NEK10, ITPRIPL2, ZKSCAN8, FBXL2, ZNF562, XAGE2, CLDN7,
USP6, JAKMIP2, C10orf90, GSTA3, SGTB, SFXN4, UBFD1, OXNAD1, GGT5, PHF19, COX7A2L, PHACTR4, DEAF1, CHRNA5, FANCA, PNPLA4, UPF1, AMN, MAN2B1, KAZALD1, RAB40B, SCRN1, ALDH5A1, OVOL2, USP29,
PPP2R5A, LRRK2, CHST7, STAG2, VPS72, PDCD7, GALC, DPH6, H7C4H0, WDR55, DPY19L4, MBNL1, MLKL, ARHGEF6, SGMS2, EFCC1, SSX4, PDXDC1, LRP1, BRAT1, SLIT1, GRAMD2A, GADD45G, ZMYM5, TMEM132A,
RGMA, TXN2, MYL6B, ARV1, ANKRD36, ALDH18A1, RBPMS2, EPPK1, FABP12, MRPL57, ARMCX2, VWDE, RASSF4, HYKK, CFAP44, GAL3ST4, FBLN1, MTPN, ATAD1, ZNF552, TMEM131, EXOC6B, E2F5, SELENBP1, SUGP1,
IFI27, DIRAS2, ATP8B2, ZNF658, LRRC27, FGGY, S100Z, TRPM5, C19orf12, CLGN, HDHD3, SDC3, STK4, TRIM37, TRAPPC11, PRSS12, NUP155, RBM12, CCNI2, ANKRD46, CYBC1, GEMIN6, METTL6, RIDA, IFNGR2,
ZBTB6, COL23A1, CFC1, UEVLD, SLC5A9, PRRG1, SLC8B1, THUMPD2, ANG, BCL7B, MOAP1, FOXD4L3, MAD2L1, CALN1, ST8SIA6, MBLAC2, AKAP6, POR, LIN52, ERICH5, MMP15, PPM1J, RALGAPA2, BRF1, ITGAX,
EEF2K, JUP, SYNRG, MED20, PSMD2, LTB4R2, IFNG, COQ6, PPIG, MYCBPAP, ACAP3, PTPMT1, HPD, NGRN, QTMAN, UGT2B15, SLC29A1, UBE2V2, KRTAP8-1, ZNF233, HDAC8, PLEKHB2, HGD, SARS2, HEPACAM2,
DPH3, CCNJL, PRAMEF18, UBE2Q2, MS4A2, CHI3L2, CCDC107, CCDC85B, RPS12, TEKTL1, KCNC4, KHK, NPL, JPT1, LYST, C19orf33, SPICE1, NDUFA5, SLAMF1, HUWE1, ASIC2, PTF1A, MYH3, DBR1, NEK6,
KCNK10, RHBDD1, KLHL5, RPS6KA6, ZBTB3, SLITRK2, TFAP2D, SULT1E1, ARPIN, CPNE4, FRG1BP, NEK7, ARRDC5, GBA1, ZNF830, PHB1, CEACAM4, FAM120B, TMPRSS3, ZNF175, EIF2B3, SLIT3, ZMAT3, SIGLEC7, CMPK2,
SLC44A2, LOC151174, DEFB135, LOC100288336, PIM2, EIF4EBP3, CEACAM5, PPP1R8, SH3BGR, TM2D3, GPR88, SCPEP1, PPIC, TRIM11, CRYZ, TMPRSS13, NCBP3, TJP2, ADTRP, TGIF2, DYRK1A, KLHL42, DHRS4L2, KEAP1, TAMM41,
GADD45A, TNRC18, SCN4A, FAM219A, PSME2, OSTM1, PPP1R14A, RFX1, SIRT5, RNF125, RAB3C, KRT4, H2AC7, ALK, IGSF9B, DEFB121, USP53, NOL10, ARHGEF3, CLDN15, DIAPH1, TK1, SNX27, RCAN1, EPG5,
CDPF1, ALDH3B2, ASTN2, CIMIP2A, MEIS3, COG5, HTR7, TCOF1, SORL1, B4GALT7, LYPD2, KL, ALS2, FCSK, SGCG, P2RX3, FRMD8, NPIPA1, VWA2, ANKRD16, ADCY6, STIM1, USP6NL, EID2B, MAPKAPK5,
THEM4, PTPRO, SETD6, TIMM29, SLC35D3, ST8SIA1, CDYL, MRC1, ADAMTS18, R3HCC1, PARP10, ZSWIM5, OPA1, NUP37, MOCOS, FGFBP3, CLDND1, ESRRG, PEX16, ZNF320, CEP89, EPHA1, CORO1A, MRPL54, SNX32,
VPS53, MTHFR, HDDC2, ENDOD1, IMPA1, REPS2, RPS9, AKAP11, ZNF772, H2AC12, YAP1, ATP8B4, ZC3H7A, HESX1, RPS27A, SLFN12L, WEE1, STS, TSG101, HSD17B3, TAF9B, LARS2, RNASE6, NR2C2AP, NEK8,
ENDOG, HSP90AB1, DUSP22, SFMBT2, TRAF5, LRRC73, SDAD1, OARD1, CASQ1, TUBB6, GFM1, TPGS2, ATP2B2, STON2, MRPL4, EPHB4, CSNK1E, LACTB, SPNS1, MCU, RYR3, PLCXD1, KCTD4, SLC12A7, ADAP2,
SYTL2, TGM6, CTR9, CDCP1, CHRAC1, KDM4C, ANXA2, LARP4, CARNMT1, PRRT4, RIPK2, MROH6, PPM1H, ZP1, DESI1, CHD9, PTER, SLFN14, AAMDC, CHPT1, SLC38A1, OR2M4, WDR47, RABGGTA, CSRNP2,
AMDHD2, RALGAPA1, MORN3, RGS22, ARMC8, NMNAT3, MDFI, NUDT4, SNRNP40, DNA2, ZNF623, ZNF484, SFXN5, PAF1, ZNF776, CLRN2, H1-0, EXOC2, TMCO6, TM2D2, DHODH, LRRC32, RHOBTB3, ANKRD55, KTI12,
KIF5C, TMEM204, ASPDH, INPP5J, MIA3, UNG, SLC25A35, RPAP2, IHO1, SERPINB9, LETM2, GCAT, JKAMP, SUPT16H, ACADVL, AMELY, LRRC69, TXLNA, KCTD5, SERPINB6, RAB35, NXT2, CP, FAAH, ANKRD53,
PLEKHH2, TNMD, DTWD2, KCTD16, DOLPP1, ENPP2, IDO1, SRP19, ACTN2, FAM27B, STARD4, GAS2L1, PHYKPL, RBM7, MTFMT, FAM81A, VWA8, ECE2, RAB39A, TRABD, CYP2C9, SOSTDC1, ACE2, FBXO31, ARMC6,
LEUTX, CRIP3, QTRT1, POPDC2, SEC23IP, ACVR2A, FEZ2, P2RX7, ARMC1, DGCR8, ARAP3, DIXDC1, TBC1D10B, ZNF683, GLRA4, A2M, FAM3A, SLC38A7, THAP9, TNRC6A, XRRA1, PCP4, RBBP9, GON4L, ZMYND11,
NFKBID, LAMB1, AAR2, SMC4, ZC3H13, ZNF366, C3AR1, MEST, FCRL1, RSF1, MAP3K10, CYFIP2, RAPGEF2, EIF4E3, PPP2R5D, ABCF3, PGF, SKIDA1, BEND7, DNAH14, GNB4, FAM78B, NDUFA3, PM20D2, NFATC1,
SLC60A2, NOP2, PNP, SLFN11, NACC1, PCYOX1L, PCDH1, DMAP1, ESYT3, CEP44, HTATSF1, TNN, HTR1D, LOC100652824, PDE10A, TCN1, MTO1, ZNF384, CFHR1, KIF23, GCC2, TECR, USP18, CACNA1H, CBLB,
KCNC2, HPRT1, SLC7A2, ABCB5, RAC1, CALR, TMEM215, TRAF1, VRTN, SVEP1, FAM133B, PGD, CCDC198, CATSPER2, DPY19L3, CTNNA2, REC114, PABPC4, BIRC2, GOLM2, SLC18A2, DHX32, NUP107, FGFR1, CHORDC1,
TM7SF2, TRAPPC12, GTF2F1, PLEKHG5, TPM2, STEAP3, IMPA2, DMRTA2, CLASP2, GOLPH3, MRGPRX2, PRPS2, MFAP4, ZBTB11, RGN, SEMA4B, NEDD1, VDR, PDHA1, SYNM, DENND4B, SELENOO, WDR77, AMMECR1L, PGC,
UBXN1, SREBF2, C2CD2L, MTMR11, POU3F4, DUS3L, SMAP2, CEP83, LPAR4, RAD18, UNC45A, SMARCA1, AQR, GJC3, PAIP1, CNEP1R1, AKT1, ZNF100, CFAP70, ASF1A, A2A3Q1, FGD5, IGBP1, PPP1R1C, TSPAN7,
GRHPR, DUSP8, CYP2W1, APBB2, AKAP19, HTR3B, IL9R, DR1, ZNF83, PFDN2, TMEM63C, HUS1, TMC2, RBPJL, GTF3C5, AEBP2, SRF, SLC33A1, PLEKHF2, CALCRL, IL10, OTUD1, ERH, MARCHF9, C1orf159,
DENND6A, CRTC3, WDR97, EEF2, RNF207, DHX36, SEMA4G, GBGT1, ANO9, C22orf15, RPUSD1, RTP2, ELOA2, ABCC6, LZTR1, SLITRK6, BSG, TREM1, SLC40A1, PPP1R36, PSME1, USP25, AQP10, SHLD1, KIF25,
WASF2, DDO, SLC9A9, UBQLN4, TTC9B, AMMECR1, ACBD6, WDR41, ZNF799, IFT122, GREM2, BTN3A2, APCS, C5AR1, SEMA7A, IL2RB, YAF2, RAMP1, DNAI2, INIP, POLB, KCNE5, MAGED2, CASKIN2, AMY1A,
PRDX2, PLEKHH1, TM6SF2, GUCY1A1, ST18, MAP1LC3B, CFAP90, KCNRG, DCTN1, MSH3, COL6A6, SYNDIG1L, BTNL3, DROSHA, ELP3, PTGER4, CTSL, NHLH1, SNAI3, ARSF, TMEM109, UQCC1, GPR139, RETSAT, SLC45A3,
COL3A1, FAM217A, DNPH1, C11orf52, LAMA1, ZIC1, VAMP1, GPLD1, TRPT1, PRRG4, NRARP, TUBA1C, TBX20, CCDC66, SLC25A38, HAUS1, RNF180, PODXL, KCTD10, THBS1, NME6, CTRB2, WFDC1, GK, YWHAZ,
NME1, CHM, E2F3, ZNF333, CST4, TMEM50A, TEK, COPA, OSMR, ITM2A, PAMR1, ADAM12, RNF43, SLC29A2, MANEAL, DNAJB5, CCP110, GPRASP2, MTG2, ATP9B, DYRK4, ODAD3, COL5A1, KSR2, TSPAN32,
ZNF701, Q7Z2V2, STX19, CHST10, CMTM4, PGLYRP2, ZNF804B, PCSK1, ATG4D, PTPN3, UBE2E3, DNAJB14, FABP5, ESCO1, CPNE5, TSC22D3, ATP1A4, PRKAR1B, BTF3L4, PVR, TOMM22, SP1, COL24A1, MSTO1, ZHX1,
RIPPLY1, STRADB, FBF1, SPANXD, CDX2, UPK3BL2, WFDC5, TBCCD1, HMBOX1, PDK2, SNX20, RUFY3, ATP6V0E2, TNFSF11, PLAGL1, ZFAND1, HMGXB3, UQCRQ, FAIM, MCRIP1, OR10J3, ARID1B, TSPAN14, FMO1, HINT1,
PLEKHA8, ERMN, CHRDL1, SMAGP, S100A8, TFIP11, NAPB, TEAD1, ZNF107, ADK, GSDMB, TMEM208, XPNPEP2, ZNF519, UXT, NRAP, TOR2A, KYNU, TGFB1I1, TFF1, CYTH3, ZMYND19, BRPF3, ELOA, ANTXR1,
H2AC21, PNLIPRP1, DCUN1D5, SRA1, CLEC4D, GTF3A, FKBP10, ZNF791, CIB2, DAB2IP, MPST, NEURL4, DYNC2H1, DHDDS, CISD3, NAGS, FADS6, GNG5, ABCG1, SYT8, HIPK4, VPS28, IVD, PLCL2, OSBPL9,
KCTD11, FZD8, PKMYT1, NMT1, CREG1, SAMD7, GRIN1, PDE4A, NDFIP1, RHBDL2, DZANK1, GTPBP2, TMEM107, FAS, P4HA3, GMFG, CNST, EIF1AD, MAGEH1, TMEM78, CDRT4, URGCP, SDF2L1, LRAT, ZNF709,
MDN1, UBE2QL1, NUAK1, PNPLA7, UCMA, PDCD6, PHKG2, NUDT1, ECE1, ANO1, AGXT2, UGT8, RFC4, RCBTB1, CDKL5, ADAMTS12, RSPH1, TMPRSS11D, CAPN3, LMBR1L, TFPT, TTC27, APOL3, PDE4B, CDHR4,
HS6ST2, ZNF554, MAN1A2, AZI2, MNT, ZNF774, THUMPD1, HNRNPUL1, CETN3, MIB1, PHGR1, MYO9B, DNMT1, WNT6, ZNF90, IFT54, NDUFAF7, MEGF10, CLBA1, TAF1A, KCNJ3, SLC25A14, PPWD1, PSD3, OCLN
